# GEMIN7-AS1

Organism: Homo sapiens
Source: Enrichr library lncHUB lncRNA Co-Expression
Set type: genes whose expression correlates most with the named gene across public RNA-seq samples
Resource: https://amp.pharm.mssm.edu/lnchub/

Genes (100):
- RUVBL2 (RuvB like AAA ATPase 2)
- EMC6 (ER membrane protein complex subunit 6)
- ZNF581 (zinc finger protein 581)
- QPCTL (glutaminyl-peptide cyclotransferase like)
- ABT1 (activator of basal transcription 1)
- BOLA3 (bolA family member 3)
- TARBP2 (TARBP2 subunit of RISC loading complex)
- GEMIN7 (gem nuclear organelle associated protein 7)
- POC1A (POC1 centriolar protein A)
- SDHAF1 (succinate dehydrogenase complex assembly factor 1)
- BOLA2-SMG1P6 (BOLA2-SMG1P6 readthrough)
- SNRPC (small nuclear ribonucleoprotein polypeptide C)
- ZNF574 (zinc finger protein 574)
- SNRPB (small nuclear ribonucleoprotein polypeptides B and B1)
- AP2S1 (adaptor related protein complex 2 subunit sigma 1)
- LSM7 (LSM7 homolog, U6 small nuclear RNA and mRNA degradation associated)
- DMAC2 (distal membrane arm assembly component 2)
- RPUSD1 (RNA pseudouridine synthase domain containing 1)
- ERCC2 (ERCC excision repair 2, TFIIH core complex helicase subunit)
- NPM3 (nucleophosmin/nucleoplasmin 3)
- PPP1R37 (protein phosphatase 1 regulatory subunit 37)
- POLD1 (DNA polymerase delta 1, catalytic subunit)
- CLPP (caseinolytic mitochondrial matrix peptidase proteolytic subunit)
- PAM16 (presequence translocase associated motor 16)
- MYPOP (Myb related transcription factor, partner of profilin)
- ZNF787 (zinc finger protein 787)
- BCL2L12 (BCL2 like 12)
- ROMO1 (reactive oxygen species modulator 1)
- TMEM147 (transmembrane protein 147)
- TMEM160 (transmembrane protein 160)
- DDX28 (DEAD-box helicase 28)
- SLX9 (SLX9 ribosome biogenesis factor)
- ANAPC11 (anaphase promoting complex subunit 11)
- RPUSD2 (RNA pseudouridine synthase domain containing 2)
- YIF1B (Yip1 interacting factor homolog B, membrane trafficking protein)
- MRPL11 (mitochondrial ribosomal protein L11)
- SWSAP1 (SWIM-type zinc finger 7 associated protein 1)
- UBE2M (ubiquitin conjugating enzyme E2 M)
- ETV2 (ETS variant transcription factor 2)
- EXOSC5 (exosome component 5)
- NHP2 (NHP2 ribonucleoprotein)
- PUS1 (pseudouridine synthase 1)
- SLC25A19 (solute carrier family 25 member 19)
- TRAIP (TRAF interacting protein)
- LSM10 (LSM10, U7 small nuclear RNA associated)
- MRPS34 (mitochondrial ribosomal protein S34)
- CCDC61 (coiled-coil domain containing 61)
- EXOSC4 (exosome component 4)
- MRPL38 (mitochondrial ribosomal protein L38)
- WDR4 (WDR4 tRNA N7-guanosine methyltransferase non-catalytic subunit)
- PAFAH1B3 (platelet activating factor acetylhydrolase 1b catalytic subunit 3)
- EMC8 (ER membrane protein complex subunit 8)
- UQCC4 (ubiquinol-cytochrome c reductase complex assembly factor 4)
- BOLA2 (bolA family member 2)
- ALKBH6 (alkB homolog 6, nucleotide demethylase)
- PUSL1 (pseudouridine synthase like 1)
- ZNF296 (zinc finger protein 296)
- CENPM (centromere protein M)
- KPTN (kaptin, actin binding protein)
- UBE2S (ubiquitin conjugating enzyme E2 S)
- CTU1 (cytosolic thiouridylase subunit 1)
- TIMM10 (translocase of inner mitochondrial membrane 10)
- MRPL12 (mitochondrial ribosomal protein L12)
- NXT1 (nuclear transport factor 2 like export factor 1)
- PRMT1 (protein arginine methyltransferase 1)
- BLOC1S3 (biogenesis of lysosomal organelles complex 1 subunit 3)
- NOP16 (NOP16 nucleolar protein)
- MRPS12 (mitochondrial ribosomal protein S12)
- ZNF526 (zinc finger protein 526)
- PRR19 (proline rich 19)
- MRPL4 (mitochondrial ribosomal protein L4)
- POLR1H (RNA polymerase I subunit H)
- CTU2 (cytosolic thiouridylase subunit 2)
- BOLA2B (bolA family member 2B)
- HSPBP1 (HSPA (Hsp70) binding protein 1)
- GRWD1 (glutamate rich WD repeat containing 1)
- PDCD2L (programmed cell death 2 like)
- LSM2 (LSM2 homolog, U6 small nuclear RNA and mRNA degradation associated)
- TOMM40 (translocase of outer mitochondrial membrane 40)
- DHX34 (DExH-box helicase 34)
- ATAD3A (ATPase family AAA domain containing 3A)
- NOSIP (nitric oxide synthase interacting protein)
- PIH1D1 (PIH1 domain containing 1)
- SELENOH (selenoprotein H)
- SNRPD2 (small nuclear ribonucleoprotein D2 polypeptide)
- MRTO4 (MRT4 homolog, ribosome maturation factor)
- HMBS (hydroxymethylbilane synthase)
- NAA10 (N-alpha-acetyltransferase 10, NatA catalytic subunit)
- MRPL58 (mitochondrial ribosomal protein L58)
- NOC4L (nucleolar complex associated 4 homolog)
- DTYMK (deoxythymidylate kinase)
- ZNF593 (zinc finger protein 593)
- WDR18 (WD repeat domain 18)
- POP7 (POP7 ribonuclease P/MRP subunit)
- BAX (BCL2 associated X, apoptosis regulator)
- MTX1 (metaxin 1)
- IMP4 (IMP U3 small nucleolar ribonucleoprotein 4)
- PPP4C (protein phosphatase 4 catalytic subunit)
- RPP21 (ribonuclease P subunit p21)
- ZNF576 (zinc finger protein 576)
